Organism: Rattus norvegicus
Source: Gene Ontology annotations
Aspect: molecular function
Evidence codes: ISO sequence orthology

Genes annotated directly (1):
- Akr1c3 (aldo-keto reductase family 1, member C3): enables, ISO

GO term: ketoreductase activity
Catalysis of the reduction of a ketone group to form the corresponding alcohol.
Identifier: GO:0045703
Parent terms: is a oxidoreductase activity, acting on CH-OH group of donors
